Organism: Homo sapiens
Source: Enrichr library Cancer Cell Line Encyclopedia
Set type: genes highly expressed in a cancer cell line relative to other lines
Resource: https://portals.broadinstitute.org/ccle/home

Genes (90):
- REC8 (REC8 meiotic cohesin complex component)
- PRSS50 (serine protease 50)
- PAPPA2 (pappalysin 2)
- NKX2-3 (NK2 homeobox 3)
- SLC22A6 (solute carrier family 22 member 6)
- SYT5 (synaptotagmin 5)
- EDIL3 (EGF like and discoidin domains 3)
- NKX6-1 (NK6 homeobox 1)
- GABARAPL3 (GABA type A receptor associated protein like 3 (pseudogene))
- XTBD1 (XRN2 binding domain containing 1)
- TCF15 (transcription factor 15)
- MGC44328
- RNF139 (ring finger protein 139)
- GABRG3 (gamma-aminobutyric acid type A receptor subunit gamma3)
- CXCL6 (C-X-C motif chemokine ligand 6)
- MRPL15 (mitochondrial ribosomal protein L15)
- ALX3 (ALX homeobox 3)
- KLHL35 (kelch like family member 35)
- RAB3IL1 (RAB3A interacting protein like 1)
- MSC (musculin)
- LOC100505484
- FNDC8 (fibronectin type III domain containing 8)
- CA3 (carbonic anhydrase 3)
- HOOK3 (hook microtubule tethering protein 3)
- FOXL2 (forkhead box L2)
- DPEP3 (dipeptidase 3)
- CTCFL (CCCTC-binding factor like)
- SIGLEC8 (sialic acid binding Ig like lectin 8)
- TBX18 (T-box transcription factor 18)
- IDO1 (indoleamine 2,3-dioxygenase 1)
- LOC100507516
- CLIP3 (CAP-Gly domain containing linker protein 3)
- HSD17B14 (hydroxysteroid 17-beta dehydrogenase 14)
- SYT15 (synaptotagmin 15)
- SMIM11 (small integral membrane protein 11)
- SUGT1P1 (SUGT1 pseudogene 1)
- GOLGA7 (golgin A7)
- ODAD2 (outer dynein arm docking complex subunit 2)
- TBCE (tubulin folding cofactor E)
- BRSK1 (BR serine/threonine kinase 1)
- THBS2 (thrombospondin 2)
- CSNK2A2 (casein kinase 2 alpha 2)
- DGCR5 (DiGeorge syndrome critical region gene 5)
- TNFRSF9 (TNF receptor superfamily member 9)
- RELA (RELA proto-oncogene, NF-kB subunit)
- TRPV5 (transient receptor potential cation channel subfamily V member 5)
- LOC100507221 (uncharacterized LOC100507221)
- ZNF280A (zinc finger protein 280A)
- HMCN2 (hemicentin 2)
- EGFLAM-AS2 (EGFLAM antisense RNA 2)
- SSTR4 (somatostatin receptor 4)
- SPATA4 (spermatogenesis associated 4)
- PTGIS (prostaglandin I2 synthase)
- NFATC4 (nuclear factor of activated T cells 4)
- BARX1 (BARX homeobox 1)
- SLC4A9 (solute carrier family 4 member 9)
- VRTN (vertebrae development associated)
- FNTA (farnesyltransferase, CAAX box, subunit alpha)
- MKX (mohawk homeobox)
- CSDC2 (cold shock domain containing C2)
- SBSPON (somatomedin B and thrombospondin type 1 domain containing)
- LRRC61 (leucine rich repeat containing 61)
- MEIOB (meiosis specific with OB-fold)
- PICSAR (P38 inhibited cutaneous squamous cell carcinoma associated lincRNA)
- CDRT15L2 (CMT1A duplicated region transcript 15 like 2)
- NKX2-5 (NK2 homeobox 5)
- SFTA1P (surfactant associated 1, lncRNA)
- LOC127841
- LRRC28 (leucine rich repeat containing 28)
- ADAM30 (ADAM metallopeptidase domain 30)
- CCDC27 (coiled-coil domain containing 27)
- GDF2 (growth differentiation factor 2)
- LINC00102 (long independently transcribed non-coding RNA 102)
- AQP11 (aquaporin 11)
- HSD11B1 (hydroxysteroid 11-beta dehydrogenase 1)
- GCK (glucokinase)
- SP8 (Sp8 transcription factor)
- MYRF (myelin regulatory factor)
- ATP6V1H (ATPase H+ transporting V1 subunit H)
- FBLN2 (fibulin 2)
- CLDN11 (claudin 11)
- PBX2 (PBX homeobox 2)
- PPP1R14A (protein phosphatase 1 regulatory inhibitor subunit 14A)
- TAAR5 (trace amine associated receptor 5)
- ARSI (arylsulfatase family member I)
- SPX (spexin hormone)
- POTEKP (POTE ankyrin domain family member K, pseudogene)
- LOC283914
- PDPN (podoplanin)
- ASB5 (ankyrin repeat and SOCS box containing 5)

Gene set: 59M OVARY
